Organism: Caenorhabditis elegans
Source: WormEnrichr library GO Biological Process AutoRIF Predicted zscore
Set type: genes predicted for the term from their co-expression with genes already linked to it

Genes (200):
aap-1 act-2 ani-1 apc-1 apc-17 apr-1 ari-1.4 aspm-1 athp-1 athp-2 bath-2 bltp-2 bmk-1 brf-1 C08F8.3 C28A5.1 C30G12.6 C32D5.10 C49F5.6 C50B6.3 C50F2.2 capg-1 ccep-97 cdc-25.1 cdc-5L
cdt-2 ced-3 ced-9 cfp-1 chk-1 citk-2 cku-70 clk-2 cpb-3 ctf-4 cye-1 cyk-4 D1044.6 deps-1 dna-2 dnsn-1 dog-1 dom-3 drsh-1 dscc-1 duo-1 duo-3 ect-2 efl-1 emb-5
ergo-1 eri-1 exo-3 F26G1.1 F33E11.3 F46B6.5 F54E12.2 F57C9.4 fcd-2 gei-6 gld-3 glh-3 glp-1 gon-4 gsox-1 H04D03.2 hat-1 hcp-1 hcp-2 hcp-4 hcp-6 herd-1 heri-1 him-1 him-17
hira-1 hpo-40 hrde-1 hrpk-2 hsr-9 htp-3 icp-1 ifet-1 ints-2 ints-7 isw-1 K05C4.4 K11H3.4 K12D12.5 klp-19 let-99 lex-1 lin-54 lotr-1 mbtr-1 mcm-10 mcm-2 mcm-3 mcm-4 mcm-7
meg-4 mel-28 memi-1 memi-2 mes-4 met-2 mip-1 mip-2 mre-11 msh-2 msh-6 mut-7 nasp-2 nefr-1 nemp-1 nmy-2 nop-1 nos-1 npp-10 npp-14 npp-15 npp-21 npp-3 npp-6 npp-7
npp-8 orc-1 orc-4 pid-5 pig-1 plk-1 pold-1 pole-1 polq-1 ppm-1.D pqn-59 puf-8 R119.1 rad-51 rcor-1 rga-3 rict-1 rif-1.1 rmh-1 rnp-8 rod-1 rrf-3 rsa-2 rtel-1 sas-1
scc-1 scc-3 sep-1 set-21 set-24 sftb-1 sin-3 smc-4 smc-5 smc-6 smgl-2 snpc-1.2 snpc-4 spd-2 spd-5 sumv-1 sun-1 sup-17 swsn-7 T07C4.3 T24D1.2 T26A5.2 tbcd-1 tim-1 top-2
trcs-2 ubr-5 ulp-1 ulp-2 unc-59 unc-71 usp-48 W06B4.1 W09D6.1 wago-1 wdr-5.3 wee-1.3 xpf-1 Y119C1A.1 Y43E12A.3 Y48G1C.8 Y53F4B.9 ythc-2 zen-4 zim-3 ztf-20 ztf-8 zwl-1 zyg-12 zyg-9

Gene list: mitotic sister chromatid cohesion (GO:0007064)
